Compound: WAY-334714
Species: Homo sapiens
Database: Probes & Drugs

Targets (4):
- ALDH1A1 (aldehyde dehydrogenase 1 family member A1): biochemical pActivity 4.55
- AMPC: biochemical pActivity 6.0
- IMPA1 (inositol monophosphatase 1): biochemical pActivity 4.65
- POLB (DNA polymerase beta): biochemical pActivity 5.15
